GeneRIF Biological Term Annotations
Organism: Homo sapiens
Source: Harmonizome
Statements describing functions of genes distilled from biomedical publications

lactosylceramide: ABCB1, ST3GAL5
stuidy: APOE, GFAP, GNE
pe13f: APLN, APLNR
mir453: MIR98, TP53
agmatinase: AGMAT, ARG1
neurofascin: FGFR1, HIP1, NFASC, OLFML2A
synthesizes: B3GLCT, GLYATL2, IL6, RIMKLB, SOCS1, SOCS3
mir197: CTNND1, MIR197, MIR21, MIR222, MIR328, MTHFD1L
membranoproliferative: C3, C4B, CFH, CFHR5, DNASE1, PON1
concanavalin: APOA2, SHC1, SIRT1, TNF, TP53
sgca1: COPS4, COPS5
oligoarticular: BMP4, HLA-DQA1, MIF, NLRP3, TGFB1, TNF
e211: ABCG2, CLCN5
warning: INS, MPO, PCNA, SHBG
shew: EPHA3, EPHA7, EPHB1
fetalis: CCBE1, FLT4, FOXC2, PMM2, TALDO1, MT-TE
chordin: CHRD, NOG
monges: GATA1, GATA2
elf: CXCL8, SPTBN1, TGFB1
pox: PPARG, PRODH, PRODH2
pph3: CCNA2, CCNB1, H3-4, MARCKSL1, MKI67
mir1013p: MIR101-1, RAB5A, RAP1B
somatotropin: GH1, HSD11B1, IGF1, REG4
sew: FUT1, SELENOW
rudimentary: ERH, HOTS
p030: CHRNB2, CHRNB3
tennis: COL1A1, PRG4
myelokathexis: CXCL12, G6PC3
azurophil: GLRA2, TRPM2
orotic: SLC22A7, SREBF1, UMPS
